Gene list: msx2
Organism: Homo sapiens
Source: Harmonizome dataset GeneRIF Biological Term Annotations
Set type: biological term
Association: gene-biological term associations from literature-supported statements describing functions of genes
Measurement: association by literature curation
msh homeobox 2. This gene encodes a member of the muscle segment homeobox gene family. The encoded protein is a transcriptional repressor whose normal activity may establish a balance between survival and apoptosis of neural crest-derived cells required for proper craniofacial morphogenesis. The encoded protein may also have a role in promoting cell growth under certain conditions and may be an important target for the RAS signaling pathways. Mutations in this gene are associated with parietal foramina 1 and craniosynostosis type 2. [provided by RefSeq, Jul 2008] (NCBI Entrez Gene Database, 4488)

Genes (24):
TNF BMP4 RUNX2 NELL1 CDKN1A ABCG2 DLX5 NOTCH3 MIR17 SIX3 BMP1 MSX1 PRKCB NOTCH1 SNAI2 IBSP TWIST1 FGF2 WNT1 EFNA4 MIR106A TOP2A BMP2 MSX2
